Organism: Rattus norvegicus
Source: Gene Ontology annotations
Aspect: biological process
Evidence codes: IBA biological aspect of ancestor; IEA electronic annotation; ISO sequence orthology

Genes annotated directly (4):
- LOC134484128 (diphosphoinositol polyphosphate phosphohydrolase 3-alpha): involved in, IBA
- Nudt11 (nudix hydrolase 11): involved in, IBA
- Nudt3 (nudix hydrolase 3): involved in, IBA; IEA; ISO
- Nudt4 (nudix hydrolase 4): involved in, IBA

GO term: diadenosine hexaphosphate catabolic process
The chemical reactions and pathways resulting in the breakdown of diadenosine hexaphosphate.
Identifier: GO:1901909
Synonyms: diadenosine hexaphosphate catabolism; diadenosyl hexaphosphate breakdown; diadenosyl hexaphosphate catabolic process; diadenosyl hexaphosphate catabolism; diadenosyl hexaphosphate degradation
Parent terms: is a diadenosine polyphosphate catabolic process
